# Signaling Alveolar Epithelial Type 2 CL0002063

Organism: Homo sapiens
Source: Enrichr library Azimuth Cell Types 2021
Set type: marker genes of a cell type
Resource: https://azimuth.hubmapconsortium.org/

Genes (10):
- SLC34A2 (solute carrier family 34 member 2)
- SFTPC (surfactant protein C)
- ARC (activity regulated cytoskeleton associated protein)
- SFTPB (surfactant protein B)
- SFTPA2 (surfactant protein A2)
- FABP5 (fatty acid binding protein 5)
- SELENBP1 (selenium binding protein 1)
- SLPI (secretory leukocyte peptidase inhibitor)
- NAPSA (napsin A aspartic peptidase)
- SFTPA1 (surfactant protein A1)
